Organism: Homo sapiens
Source: UniBind robust binding sites (part 2 of 6)
Method: ChIP-seq peaks with a well-placed motif match, within 1000 bases of a transcription start site; from most of the collection's experiments

Genes with a site, most supported first, continued:
FAM117A, KAT7, MRPL27, EME1, EPN3, SPATA20, ANKRD40CL, MIR8059, TOB1, TOB1-AS1, NME1-NME2, NME1, PCTP, C17orf67, AKAP1, AKAP1-DT, MRPS23, CUEDC1, AC015813.1, SRSF1, ENSG00000266086, ENSG00000279069, MIR4736, SUPT4H1, RNF43,
ENSG00000285897, MTMR4, ENSG00000289147, RAD51C, TEX14, IGBP1C, SMG8, YPEL2, DHX40, CLTC, AC091271.1, VMP1, PTRH2, AC025048.1, USP32, METTL2A, ACE, DCAF7, ENSG00000288894, TACO1, LIMD2, STRADA, PSMC5, FTSJ3, SMARCD2,
TCAM1P, CD79B, ENSG00000285947, SNORD104, SNHG25, SNORA50C, ENSG00000281311, POLG2, CEP112, ENSG00000289587, PSMD12, NOL11, C17orf58, KPNA2, ARSG, ABCA6, ABCA5, MAP2K6, ENSG00000267653, ENSG00000227036, SLC39A11, VCF1, MTNAP1, CDC42EP4, RAB37,
NAT9, SLC38A12, FDXR, GRB2, ENSG00000265342, TSEN54, MYO15B, ERLN, RECQL5, SAP30BP, ITGB4, H3-3B, WBP2, ACOX1, TEN1, TEN1-CDK3, EXOC7, UBALD2, MFSD11, SRSF2, SEC14L1, SNHG20, SCARNA16, MIR6516, SEPTIN9,
TNRC6C, TMC6, SCAT1, CYTH1, USP36, LGALS3BP, C1QTNF1-AS1, AC100791.2, TBC1D16, SLC26A11, SGSH, ENDOV, RNF213-AS1, AC120024.1, TEPSIN, NDUFAF8, SLC38A10, ENSG00000185168, ACTG1, FAAP100, OXLD1, CCDC137, HGS, ARL16, P4HB,
PCYT2, SLC16A3, CSNK1D, ENSG00000287737, CYBC1, AC132938.6, NARF, NARF-AS2, ENSG00000279744, MYL12A, AP005329.3, ENSG00000262001, ZBTB14, NDUFV2, ENSG00000265257, ENSG00000288939, GNAL, AP005137.2, MPPE1, AP001269.4, CEP192, ENSG00000266969, ESCO1, SNRPD1, AC011731.1,
SLC35D4, RIOK3, RMC1, NPC1, LAMA3, CABYR, AC018697.1, SS18, KCTD1, B4GALT6, AC017100.1, TRAPPC8, AC009831.1, DTNA, ZNF397, ZSCAN30, ZNF271P, AC011815.1, ZNF24, ZNF396, INO80C, ENSG00000267140, ENSG00000289891, RMP24, ENSG00000278986,
RPRD1A, MOCOS, COSMOC, FHOD3, TPGS2, KIAA1328, PIK3C3, ATP5F1A, HAUS1, ARK2N, HDHD2, ENSG00000279629, C18orf32, AC100778.3, MIR1539, RPL17-C18orf32, RPL17, SNORD58B, LIPG, CFAP53, MBD1, CXXC1, ME2, MEX3C, POLI,
ENSG00000277324, NARS1, ATP8B1-AS1, NEDD4L, MALT1, MALT1-AS1, ZCCHC2, VPS4B, HMSD, SERPINB8, LOC105372165, TMX3, RTTN, LOC105372180, TIMM21, FBXO15, CYB5A, AC090398.2, CNDP2, ZNF407, ZNF407-AS1, TSHZ1, ZNF516-AS1, ZNF236, ZNF236-DT,
LOC124904332, RBFA, TXNL4A, AC090360.1, PARD6G-AS1, PLPP2, MIER2, MISP, ENSG00000267530, LOC101928450, PTBP1, R3HDM4, TMEM259, SBNO2, MIDN, CIRBP, RPS15, AC012615.1, ADAT3, SCAMP4, GADD45B, ENSG00000288906, TLE6, TJP3, MRPL54,
ZFR2, DAPK3, PIAS4, SIRT6, ANKRD24, STAP2, LRG1, ENSG00000267385, DPP9, TICAM1, PLIN3, DUS3L, FUT6, CLPP, AC011491.3, GTF2F1, ENSG00000214347, MIR6790, SLC25A23, CRB3, TNFSF9, TRIP10, GPR108, SH2D3A, ZNF557,
MBD3L3, ARHGEF18, ENSG00000267852, ELAVL1, ENSG00000289255, RAB11B, MIR4999, RAB11B-AS1, ENSG00000267986, NFILZ, ZNF558, MBD3L1, AC008734.2, ZNF317, ZNF266, ENSG00000287275, ZNF121, ENSG00000196605, FBXL12, UBL5, DNMT1, ICAM1, RAVER1, AC114271.1, TYK2,
DNM2, MIR638, TMED1, C19orf38, LDLR, SWSAP1, AC024575.1, PRKCSH, ODAD3, ELOF1, ZNF823, ZNF441, ZNF491, AC008543.5, ENSG00000257355, ZNF878, ZNF44, ZNF442, ENSG00000196826, ENSG00000230310, ZNF564, ZNF791, ZNF490, MAN2B1, WDR83,
WDR83OS, ENSG00000269590, JUNB, GCDH, FARSA, TRMT1, IER2, YJU2B, ENSG00000267582, BRME1, CC2D1A, IL27RA, AC022098.2, ASF1B, ADGRL1-AS1, PKN1, NDUFB7, SYDE1, ENSG00000268564, AC005785.1, ENSG00000269516, UCA1, CLEC4OP, CYP4F11, RAB8A,
HSH2D, FAM32A, AP1M1, AC020911.3, SLC35E1, LOC105372295, TMEM38A, SMIM7, ENSG00000268790, USE1, OCEL1, BABAM1, ENSG00000269307, MRPL34, DDA1, GTPBP3, BST2, BISPR, MVB12A, AC010319.3, ENSG00000279300, B3GNT3, RPL18A, ARRDC2, ENSG00000273654,
PIK3R2, ENSG00000268173, ENSG00000269145, IFI30, IQCN, MIR3188, LSM4, GDF15, ELL, KXD1, UBA52, COPE, DDX49, ENSG00000064489, RFXANK, ENSG00000213999, BORCS8, NR2C2AP, GATAD2A, TSSK6, NDUFA13, ENSG00000258674, ATP13A1, ZNF14, ENSG00000266904,
ZNF56P, ZNF708, ZNF493, ENSG00000269107, ENSG00000283201, AC092329.4, ZNF91, ZNF254, AC092279.1, POP4, CEP89, FAAP24, ENSG00000267611, GPATCH1, ENSG00000289378, KCTD15, ZNF181, AC020910.5, ZNF599, HPN, LSR, ENSG00000289845, ENSG00000288731, ENSG00000289246, COX6B1,
U2AF1L4, ENSG00000188223, PSENEN, ENSG00000267120, LIN37, PROSER3, SDHAF1, ZNF146, ZNF565, ZNF529, ZNF529-AS1, ZNF461, ZNF850, ZNF850-DT, ZNF585A, ZNF585B, ZNF383, ZNF875, ZNF570, ZNF569, ZFP30, SPINT2, CATSPERG, TSLIG3C, MAP4K1,
EIF3K, ECH1, RINL, SARS2, MRPS12, FBXO27, PAK4, ENSG00000268510, GMFG, PAF1, MED29, RPS16, SUPT5H, FBL, ENSG00000187534, ZNF780A, AC005614.1, ENSG00000269749, SERTAD1, SHKBP1, COQ8B, SNRPA, ACTMAP, RAB4B, ENSG00000171570,
AXL, HNRNPUL1, CCDC97, LOC105372401, TGFB1, TMEM91, EXOSC5, BCKDHA, DMAC2, RPS19, ARHGEF1, DEDD2, ERF, ENSG00000268643, CIC, PAFAH1B3, PRR19, ENSG00000213904, CEACAM1, PHLDB3, ZNF575, ZNF45, ZNF221, ZNF222, ENSG00000267022,
ENSG00000267144, ZNF223, ZNF284, ZNF224, ZNF225-AS1, ZNF225, ZNF226, AC138470.2, ZNF227, ZNF235, ZNF112, ENSG00000267173, ZNF285, ZNF180, PVR, BCAM, CLASRP, PPP1R37, ENSG00000267348, TRAPPC6A, BLOC1S3, ERCC1, OPA3, GIPR, QPCTL,
SNRPD2, ENSG00000279407, FBXO46, SYMPK, CCDC61, ENSG00000269151, CALM3, PPP5D1P, DACT3, PRKD2, SLC1A5, AP2S1, ARHGAP35, LOC124904731, CCDC9, AC008532.1, DHX34, ENSG00000288827, NAPA, NOP53, CARD8, CARD8-AS1, ODAD1, EMP3, LMTK3,
PLEKHA4, GYS1, RUVBL2, SNRNP70, PPFIA3, ENSG00000268157, PIH1D1, RPL13A, RPS11, FCGRT, PRRG2, NOSIP, PRR12, RRAS, BCL2L12, IRF3, AP2A1, VRK3, ZNF473, AC008655.2, NR1H2, POLD1, JOSD2, KLK6, CTU1,
FPR1, ZNF350, ZNF841, ZNF616, PPP2R1A, ZNF836, ENSG00000267827, AC010320.1, ZNF766, ZNF480, AC010320.3, ZNF610, ZNF528, ZNF528-AS1, ZNF808, ZNF701, LOC137778871, ZNF83, ZNF611, ZNF600, ZNF888, ENSG00000269646, ZNF321P, ZNF816, ZNF816-ZNF321P,
ZNF160, ZNF415, ZNF347, ENSG00000291131, ZNF845, ZNF525, ZNF765, ZNF761, TPM3P9, ZNF813, ZNF331, AC010327.8, PPP1R12C, PTPRH, PPP6R1, COX6B2, ZNF579, ZNF865, ZNF581, U2AF2, EPN1, AC008735.2, ZNF787, ZSCAN5A, ZSCAN5A-AS1,
ZNF264, ZNF460, ZNF460-AS1, ZNF543, ZNF304, AC005261.2, ZNF547, TRAPPC2B, ENSG00000268133, ZNF548, ENSG00000269533, ZNF17, ZNF772, ENSG00000268163, ENSG00000268266, ZNF419, ENSG00000268107, ZNF773, ZNF549, ZNF211, ZNF551, ENSG00000269026, ZNF552, ENSG00000268750, ZNF587B,
ZNF606, ZNF606-AS1, ZNF329, LOC124904784, ERVK3-1, ZNF497, ENSG00000252211, ENSG00000268230, ENSG00000269054, ZNF837, ZNF584, ENSG00000232098, ZNF324B, ZNF324, ZNF446, AC012313.7, SLC27A5, AC012313.9, ZBTB45, CHMP2A, ENSG00000267858, MZF1, RPL23AP79, FAM110C, TRAPPC12,
AC108488.1, RNASEH1, RNASEH1-DT, ENSG00000286905, RPS7, LOC124907726, RSAD2, CMPK2, ENSG00000236790, ITGB1BP1, CPSF3, TAF1B, RRM2, HPCAL1, NOL10, RN7SL832P, FLJ33534, CIMIP5, ROCK2, E2F6, MIR3681HG, NBAS, RAD51AP2, SMC6, GEN1,
RDH14, LINC01376, MIR4757, WDR35, WDR35-DT, LAPTM4A, ENSG00000223734, AC012506.2, SF3B6, FAM228B, TP53I3, EFR3B, ENSG00000289567, ASXL2, RAB10, HADHA, HADHB, MPV17, GTF3C2, GTF3C2-AS2, PPM1G, ZNF512, ENSG00000259080, CCDC121, GPN1,
MRPL33, BABAM2, RBKS, WDR43, MEMO1, DPY30, ENSG00000288937, SPAST, SLC30A6, SLC30A6-DT, YIPF4, BIRC6, TTC27, RASGRP3, STRN, NDUFAF7, CEBPZ, RMDN2, SRSF7, GEMIN6, MAP4K3, MAP4K3-DT, MTA3, THADA, PPM1B,
ENSG00000273106, ENSG00000285542, SRBD1, TTC7A, MCFD2, EPCAM, ENSG00000234690, FOXN2, LOC105374593, PPP1R21, ENSG00000272663, CHAC2, ERLEC1, ACYP2, ENSG00000289065, SPTBN1, AC092839.2, MTIF2, PRORSD1P, CFAP36, PPP4R3B-DT, PPP4R3B, PNPT1, FANCL, AC007250.1,
PUS10, PEX13, USP34, USP34-DT, XPO1, LOC107985767, ENSG00000289855, EHBP1, MDH1, WDPCP, UGP2, ENSG00000289943, AFTPH, ENSG00000260101, LINC02579, ENSG00000226756, RAB1A, ACTR2, ENSG00000273763, SPRED2, LOC105369167, RN7SL635P, MEIS1, LINC01829, ETAA1,
C1D, PPP3R1, AC017083.1, ANXA4, SNRNP27, PCBP1-AS1, C2orf42, TIA1, SNRPG, NAGK, AC007881.3, MCEE, MPHOSPH10, SPR, AC012366.1, TPRKB, DGUOK, DGUOK-AS1, AC073046.1, RTKN, INO80B, INO80B-WBP1, MRPL53, TTC31, CCDC142,
LBX2, LBX2-AS1, LOC102724497, LINC01291, POLE4, TACR1-AS1, MRPL19, DNAH6, ENSG00000186854, CAPG, VAMP8, RNF181, ENSG00000288858, USP39, C2orf68, ST3GAL5, ENSG00000232504, POLR1A, PTCD3, IMMT, AC009309.1, MRPL35, CHMP3, RNU2-63P, LOC105374852,
KRCC1, EIF2AK3, EIF2AK3-DT, RPIA, ZNF514, ZNF2, ENSG00000289685, TMEM127, CIAO1, SNRNP200, NEURL3, KANSL3, COX5B, ACTR1B, LOC124900516, TSGA10, AC079447.1, C2orf15, LIPT1, ENSG00000273155, MITD1, MRPL30, CHST10, PDCL3, RPL31,
AC016738.1, CNOT11, MAP4K4, IL1R2, IL18R1, SLC67A2, TMEM182, LINC01102, TSLIG2, ENSG00000272994, NCK2, GCC2, LIMS1, GCC2-AS1, BUB1, LOC105373554, ACOXL-AS1, RPL34P8, AC017002.6, ANAPC1, MERTK, TMEM87B, FBLN7, POLR1B, CHCHD5,
LOC124907871, PSD4, SLC35F5, ACTR3, AC110769.2, LINC01191, DDX18, CCDC93, ENSG00000279227, STEAP3, DBI, C2orf76, EPB41L5, RALB, CLASP1, NIFK-AS1, NIFK, SFT2D3, UGGT1, ENSG00000289982, VMA22, IMP4, PTPN18, CCNT2, ENSG00000224043,
RAB3GAP1, R3HDM1, ZRANB3, UBXN4, MCM6, DARS1, DARS1-AS1, LRP1B, KYNU, ORC4, MBD5, MMADHC, MMADHC-DT, RND3, RIF1, STAM2, AC079790.2, NR4A2, GPD2, ACVR1, UPP2, PKP4-AS1, BAZ2B-AS1, MARCHF7, AC009961.1,
CD302, AC009961.4, PSMD14-DT, PSMD14, AC019197.1, NOSTRIN, FASTKD1, PPIG, LOC124900531, METTL5, DCAF17, METTL8, HAT1, RAPGEF4, OLA1, CIRSR, SCRN3, GPR155, ENSG00000226853, ATF2, MIR933, AC096649.1, NFE2L2, IFT70B, PDE11A,
RBM45, CHROMR, PLEKHA3, ENSG00000237298, CWC22, UBE2E3, ENSG00000236153, ITPRID2, PDE1A, DNAJC10, NCKAP1, DUSP19, NUP35, ZC3H15, ITGAV, HIBCH, INPP1, MFSD6, AC005540.1, STAT1, NABP1, DNAH7, PGAP1, SF3B1, COQ10B,
HSPE1, HSPD1, HSPE1-MOB4, MOB4, MARS2, SATB2, TYW5, MAIP1, SPATS2L, SGO2, BZW1, BZW1-AS1, CLK1, NIF3L1, PPIL3, ORC2, ENSG00000183308, CFLAR, CFLAR-AS1, CASP10, CASP8, FZD7, AC069148.1, SUMO1, CARF,
WDR12, NBEAL1, CYP20A1, ENSG00000289294, ENSG00000227946, NDUFS1, EEF1B2, CREB1, ENSG00000223725, METTL21A, CCNYL1, PLEKHM3, IDH1, IDH1-AS1, RPE, LANCL1, IKZF2, ATIC, XRCC5, SMARCAL1, ENSG00000235042, RPL37A, RPL37A-DT, ENSG00000233143, ARPC2,
AAMP, PNKD, TMBIM1, BCS1L, ZNF142, RNF25, STK36, LOC124906119, CNPPD1, ENSG00000290093, ANKZF1, ATG9A, STK16, GLB1L, GMPPA, AC053503.5, INHA, OBSL1, STK11IP, LOC105373888, ENSG00000231802, ACSL3, SERPINE2, RHBDD1, ENSG00000290086,
MFF, MFF-DT, TRIP12, FBXO36, SP110, SP140L, SP100, CAB39, ITM2C, AC017104.1, COPS7B, DIS3L2, ENSG00000237126, ATG16L1, DGKD, AC013726.1, COPS8, COPS8-DT, ENSG00000222449, RAB17, RAB17-DT, SCLY, ASB1, AC016999.1, AC124861.1,
ANKMY1, DUSP28, GPR35, HDLBP, SEPTIN2, D2HGDH, AC114730.1, C20orf96, ZCCHC3, NRSN2-AS1, NRSN2, TRIB3, RBCK1, FAM110A, PSMF1, AL110114.1, SDCBP2, SDCBP2-AS1, FKBP1A, ENSG00000274322, MIR6869, NSFL1C, STK35, SNRPB, ZNF343,
NOP56, MIR1292, IDH3B, ENSG00000228293, PCED1A, VPS16, PTPRA, MRPS26, UBOX5, FASTKD5, LZTS3, ITPA, ENSG00000289494, SLC4A11, AL109976.1, DNAAF9, ADISSP, CDC25B, MAVS, PANK2, PRNP, AL133396.2, PCNA, SHLD1, TRMT6,
MCM8, ENSG00000286235, FERMT1, TMX4, ENSG00000229766, SLX4IP, JAG1, SPTLC3, MACROD2, LOC613266, SNRPB2, AL034428.1, OTOR, BFSP1, DSTN, SNX5, MGME1, ZNF133, DZANK1, RBBP9, SEC23B, SMIM26, ENSG00000284776, LINC00652, LCDR,
RIN2, AL121761.1, CFAP61, CRNKL1, XRN2, AL117332.1, ENSG00000230400, LOC124904963, ENSG00000279164, NXT1, LINC01431, CST13P, APMAP, AL035661.2, ACSS1, ENSG00000282870, MCTS2, TTLL9, ASXL1, NOL4L, LOC101929698, MAPRE1, RPL12P3, CDK5RAP1, ENSG00000288878,
CBFA2T2, CHMP4B, ZNF341-AS1, RALY-AS1, RALY, EIF2S2, AHCY, ITCH, ENSG00000289720, PIGU, ENSG00000231034, GGT7, TRPC4AP, EDEM2, ENSG00000235214, EIF6, UQCC1, ENSG00000204183, ERGIC3, SPAG4, CPNE1, RBM12, ROMO1, NFS1, ENSG00000289872,
SCAND1, AL035420.1, NORAD, AL035420.3, EPB41L1, RAB5IF, DSN1, TLDC2, RPN2, MANBAL, SRC, AL109614.1, TTI1, RPRD1B, SNHG17, SNHG11, RALGAPB, LPIN3, L3MBTL1, OSER1, OSER1-DT, HNF4A, R3HDML-AS1, TTPAL, SERINC3,
LINC01260, YWHAB, AL008725.1, SLPI, DBNDD2, PIGT, DNTTIP1, WFDC3, ACOT8, ZSWIM3, ZSWIM1, SLC35H1, LOC124904917, ELMO2, ZNF334, TP53RK, ENSG00000271784, LOC100131496, SULF2, DDX27, SNORD12, RNU6-919P, SLC9A8, UBE2V1, LINC01270,
PTPN1, RIPOR3-AS1, DPM1, MOCS3, NFATC2, ZFP64, ENSG00000287886, ENSG00000236352, BCAS1, AURKA, CSTF1, RTF2, ENSG00000124097, ENSG00000291067, STX16, STX16-NPEPL1, MIR3195, MTG2, ENSG00000289537, RPS21, RPS21-DT, CABLES2, SLCO4A1-AS1, LINC00659, DIDO1,
AL117379.1, GID8, PTK6, TPD52L2, ENSG00000268858, RNU1-134P, PRPF6, MIR99AHG, MRPL39, ATP5PF, GABPA, AP001442.1, LTN1, CCT8, ENSG00000232118, URB1, ENSG00000256073, CFAP298, CFAP298-TCP10L, SYNJ1, PAXBP1-AS1, ENSG00000223799, IL10RB, IFNAR1, ENSG00000289238,
ITSN1, ENSG00000237945, LOC124905013, RCAN1, ENSG00000288711, LINC01426, RUNX1-AS1, ENSG00000159216, SETD4, ENSG00000236677, RNU6-992P, CBR3, CBR3-AS1, MORC3, AP000692.2, ENSG00000289221, HLCS, RIPPLY3, AP001432.1, VPS26C, AP001412.1, DYRK1A, AP001437.1, AP001437.2, LINC00114,
ETS2, BRWD1, ENSG00000255568, HMGN1, LCA5L, SH3BGR, FAM3B, MX2, ENSG00000227702, C2CD2, ABCG1, LINC01671, PDE9A, PKNOX1, ENSG00000289546, PFKL, CFAP410, AP001062.2, UBE2G2, ENSG00000236519, LINC00316, ENSG00000288885, LOC101928796, MCM3AP, YBEY,
LOC128092249, PRMT2, IL17RA, BCL2L13, ATP6V1E1, BID, LINC00896, ZNF74, MED15, LINC01637, UBE2L3, YDJC, ENSG00000284630, PPIL2, PPM1F, ENSG00000224086, AC244250.1, RSPH14, ZNF70, CRYBB2P1, HPS4, TFIP11, TFIP11-DT, Z99774.1, MIATNB,
ENSG00000275942, ENSG00000276991, HSCB, CHEK2, Z93930.2, AP1B1, ENSG00000290778, ZMAT5, UQCR10, ASCC2, LIF, LIF-AS2, TBC1D10A, RNU6-564P, AC004832.4, AC004832.5, GAL3ST1, PES1, TCN2, MORC2, TUG1, SMTN, PATZ1, ENSG00000213888, EIF4ENIF1,
AL096701.4, PISD, PRR14L, DEPDC5, LARGE1, Z82244.1, MCM5, MB, APOL6, MYH9, MYH9-DT, TXN2, EIF3D, ENSG00000287236, C1QTNF6, SH3BP1, ENSG00000285304, ENSG00000100101, NOL12, POLR2F, C22orf23, POLR2F-AS1, PICK1, PLA2G6, CSNK1E,
JOSD1, APOBEC3B, APOBEC3D, PDGFB, LOC124905119, MIEF1, RPS19BP1, GRAP2, TNRC6B, ENSG00000261202, ADSL, ENSG00000284431, ENSG00000229999, MRTFA, MIR1281, EP300, L3MBTL2, ACO2, PHF5A, PMM1, DESI1, XRCC6, CCDC134, LOC101927344, ARFGAP3,
PACSIN2, SCUBE1-AS1, SIRAL2, LOC730668, ENSG00000235159, ENSG00000289044, GTSE1, GTSE1-DT, TBC1D22A, TRCR1, MIR6821, TUBGCP6, ENSG00000288871, TRNT1, MIR4790, THUMPD3, AC026191.1, SETD5, TADA3, ARPC4, ARPC4-TTLL3, RPUSD3, JAGN1, VHL, ATG7,
VGLL4, RPL32, IQSEC1, NUP210, ENSG00000228242, ENSG00000290044, XPC, LSM3, EAF1, METTL6, HACL1, BTD, ANKRD28, TBC1D5, LOC105376975, RAB5A, EFHB, KAT2B, RPL15, NKIRAS1, ENSG00000265028, ENSG00000272554, NGLY1, CMC1, AZI2,
ZCWPW2, ENSG00000283563, TGFBR2, CMTM8, AC097639.1, CMTM6, CNOT10, UBP1, LOC105377035, SLC25A38, AC104850.2, RPSA, AC099541.1, ULK4, TRAK1, SEC22C, NKTR, ZBTB47, C3orf86P, ZKSCAN7, SACM1L, ENSG00000230530, CCR1, NBEAL2, CCDC12,
SNORD13P3, KIF9, KLHL18, PTPN23, PTPN23-DT, CAMP, CCDC51, TMA7, TREX1, ENSG00000228350, DALRD3, NDUFAF3, MIR191, QARS1, USP4, GPX1, APEH, UBA7, TRAIP, GNAI2, HEMK1, AC096920.1, CISH, MAPKAPK3, DCAF1,
TEX264, LOC124906237, PARP3, RRP9, ABHD14B, ENSG00000272762, POC1A, ALAS1, TWF2-DT, TWF2, GLYCTK, GNL3, PBRM1, RFT1, SELENOK, ENSG00000289063, TASOR, ARHGEF3, SPATA12, IL17RD, DNAH12, ENSG00000174840, AC092418.2, ARF4, ENSG00000272146,
DENND6A, DENND6A-DT, ATXN7, ENSG00000239926, SLC25A26, KBTBD8, AC020655.1, SUCLG2, SUCLG2-DT, TMF1, ARL6IP5, FOXP1, ENSG00000270562, AC104435.2, SHQ1, ROBO1, CHMP2B, CGGBP1, C3orf38, NSUN3, DHFR2, DCBLD2, AC091212.1, AC078828.1, FILIP1L,
ADGRG7, TFG, ABI3BP, SENP7, TRMT10C, PCNP, RPL24, ENSG00000244119, CEP97, CBLB, ENSG00000288848, BBX, CIP2A, DZIP3, NECTIN3, ENSG00000242242, PLCXD2, ENSG00000240766, PHLDB2, AC117509.1, ABHD10, SLC35A5, ATG3, GTPBP8, AC074044.1,
NEPRO-AS1, RMP64, SPICE1, ENSG00000285943, USF3, NAA50, ZBTB20, AC026341.1, ENSG00000288896, LOC124909412, B4GALT4, ARHGAP31-AS1, TMEM39A, POGLUT1, TIMMDC1, ENSG00000272662, PLA1A, COX17, POLQ, GOLGB1, ENSG00000288868, ILDR1, WDR5B, WDR5B-DT, ENSG00000242531,
PARP9, DTX3L, HSPBAP1, CCDC14, KALRN, UMPS, ENSG00000288713, MUC13, ZNF148, ENSG00000289324, SNX4, OSBPL11, LOC124909426, TPRA1, RUVBL1, RPN1, RAB7A, ISY1, ISY1-RAB43, ENSG00000288996, COPG1, RPL32P3, LINC02014, PIK3R4, ATP2C1,
ASTE1, NEK11, MRPL3, LOC105374114, DNAJC13, NPHP3, NPHP3-AS1, NPHP3-ACAD11, TOPBP1, ENSG00000291042, ENSG00000243832, ANAPC13, CEP63, ENSG00000288700, PCCB, DBR1, NME9, MRPS22, COPB2, COPB2-DT, RBP1, SLC25A36, ENSG00000249540, ZBTB38, RASA2,
TPT1P3, ATR, ENSG00000241592, U2SURP, U2SURP-AS1, DIPK2A, PLOD2, ENSG00000279320, PLSCR1, HPS3, TM4SF1, TM4SF1-AS1, COMMD2, ENSG00000244541, SERP1, EIF2A, ERICH6, ERICH6-AS1, SIAH2, ENSG00000289005, AADACP1, MBNL1, MBNL1-AS1, DHX36, AC104472.1,
SLC33A1, ENSG00000284952, LOC105374174, GMPS, SSR3, TIPARP, LINC00886, CCNL1, GFM1, MFSD1, AC080013.5, IFT80, SMC4, TRIM59, TRIM59-IFT80, KPNA4, KRT8P12, NMD3, SRP14P5, PDCD10, ENSG00000206120, RPL21P43, TERC, Telomerase-vert, ACTRT3,
AC078802.1, PHC3, RPL22L1, EIF5A2, AC061708.1, PLD1, TNFSF10, NCEH1, AC108667.2, TBL1XR1, PIK3CA, PIK3CA-DT, MFN1, ACTL6A, NDUFB5, MRPL47, ENSG00000288698, H3P13, PEX5L, TTC14, TTC14-DT, CCDC39-AS1, CCDC39, SOX2-OT, KLHL24,
EIF2B5, ENSG00000272721, AP2M1, MIR1224, ALG3, EEF1AKMT4, EEF1AKMT4-ECE2, EIF4G1, POLR2H, MAGEF1, LOC107986163, VPS8, MAP3K13, LIPH, MIR548AQ, IGF2BP2, NMRAL2P, DNAJB11, TBCCD1, ENSG00000197099, EIF4A2, BCL6, AC092941.1, AC092941.2, LPP,
LPP-AS2, IL1RAP, CCDC50, MB21D2, OPA1, EEF1A1P23, ENSG00000229155, ENSG00000231770, TMEM44, ENSG00000229334, LSG1, LOC124909475, APOD, TNK2, ENSG00000224614, PCYT1A, RNF168, FBXO45, WDR53, AC092933.2, ENSG00000232065, NCBP2, NCBP2AS2, RUBCN, DRC9,
RPL35A, ZNF721, PIGG, TMEM175, GAK, SLC26A1, FGFRL1, CTBP1, MAEA, AC147067.1, SLBP, POLN, HAUS3, ENSG00000290263, SH3BP2, SLC75A1, ENSG00000249673, NOP14, GRK4, HTT, RGS12, LYAR, ZBTB49, MAN2B2, S100P,
ENSG00000279859, MRFAP1L1, TADA2B, CFAP184, ENSG00000245468, SH3TC1, ACOX3, TRMT44, SLC2A9-AS1, WDR1, RNA5SP155, ENSG00000289865, BOD1L1, MIR5091, FBXL5, ZBED11, ENSG00000288606, MED28, MED28-DT, NCAPG, DCAF16, LCORL, PACRGL, ENSG00000289849, PPARGC1A,
ENSG00000289201, DHX15, PI4K2B, SEPSECS, ENSG00000281501, ANAPC4, SMIM20, PGCKA1, RELL1, PGM2, TLR1, TLR6, WDR19, ENSG00000249207, UGDH, UGDH-AS1, SMIM14, SMIM14-DT, PDS5A, LINC02265, RBM47, ENSG00000249216, TMEM33, ENSG00000249771, SLC30A9,
ATP8A1, ENSG00000260519, GUF1, COMMD8, LOC107986277, NIPAL1, CNGA1, LRRC66, USP46, AC104066.4, FIP1L1, ENSG00000282278, LNX1-AS2, CHIC2, CLOCK, ENSG00000272969, EXOC1, CEP135, EXOC1-AS1, POLR2B, NOA1, UBA6, UBA6-DT, UGT2B7, SULT1B1,
UTP3, RUFY3, AC009570.1, GRSF1, MOB1B, MOB1B-AS1, ANKRD17, ANKRD17-DT, CXCL8, MTHFD2L, AC093677.2, RCHY1, THAP6, G3BP2, USO1, NAAA, SDAD1, SCARB2, STBD1, ENSG00000289515, CCNI, ENSG00000289496, CCNG2, CNOT6L, CFAP299,
RASGEF1B, HNRNPD, ENSG00000272677, SEC31A, PLAC8, COQ2, ENSG00000274154, HELQ, MRPS18C, GPAT3, WDFY3, WDFY3-AS2, ARHGAP24, HSD17B11, AC131944.1, HERC6, HERC5, PYURF, PIGY, PIGY-DT, HERC3, FAM13A, TIGD2, SMARCAD1, SMARCAD1-DT,
PDLIM5, STPG2, RAP1GDS1, ENSG00000214559, EIF4E, AC019131.1, MTTP, TRMT10A, DNAJB14, NFKB1, AF213884.3, UBE2D3, ENSG00000246560, SLC9B1, SLC9B2, AC004069.1, GSTCD, TBCK, AIMP1, RPL34, RPL34-DT, OSTC, ETNPPL, SEC24B, SEC24B-AS1,
CFI, ENSG00000285330, GAR1, GAR1-DT, ELOVL6, ENSG00000288913, AP1AR, ENSG00000260526, TIFA, ALPK1, ZGRF1, LARP7, ANK2, SNHG8, ENSG00000291201, METTL14-DT, METTL14, SYNPO2, CCNA2, BLTP1, BBS12, ENSG00000224786, NUDT6, SPRY1, ENSG00000251526,
LINC01091, ANKRD50, HSPA4L, PGRMC2, LINC02615, JADE1, C4orf33, SLC7A11, ELF2, RAB33B, RAB33B-AS1, ENSG00000145391, MAML3, SCOC, ENSG00000196951, ELMOD2, RNF150, NOAZFP, OTUD4, AC097372.1, SLC10A7, TMEM184C, ENSG00000251298, PRMT9, NR3C2,
LRBA, RPS3A, SH3D19, FHIP1A, FBXW7, MIR4453HG, MIR4453, TMEM154, ARFIP1, TIGD4, FHDC1, ENSG00000287642, AC093599.1, TRIM2, DCHS2, FGA, ENSG00000249819, TMEM144, ETFDH, C4orf46, PPID, NAF1, TMA16, TMEM192, KLHL2,
ENSG00000251171, HPF1, GALNT7, GALNT7-DT, SAP30, SAP30-DT, FBXO8, CEP44, SPATA4, SPCS3-AS1, AGA, DCTD, AC019193.2, CDKN2AIP, TRAPPC11, RWDD4, ENSG00000249096, IRF2, IRF2-DT, AC099343.4, ENSG00000271538, AC084871.1, SLC25A4, LRP2BP, ANKRD37,
SORBS2, CYP4V2, FLJ38576, MTNR1A, ENSG00000272297, FAT1, ENSG00000249539, ENSG00000248925, PDCD6, PDCD6-AHRR, EXOC3, ENSG00000221990, BRD9, TRIP13, ENSG00000188002, SDHAP3, MRPL36, MED10, ENSG00000287031, CCT5, ATPSCKMT, DAP, DAP-DT, OTULIN, OTULIN-DT,
ZNF622, ENSG00000289112, MYO10, ENSG00000248693, C5orf22, DROSHA, GOLPH3, ENSG00000272086, RNU6-1079P, SUB1, TARS1, ENSG00000249572, RAI14, AC025754.1, RAD1, BRIX1, SPEF2, SKP2, LMBRD2, NIPBL, NIPBL-DT, NUP155, ENSG00000248461, LIFR, LIFR-AS1,
MIR3650, OSMR, ENSG00000249740, DAB2, ENSG00000289699, PRKAA1, ENSG00000288911, RPL37, CARD6, OXCT1, RIMOC1, GHR, ENSG00000251131, ANXA2R, CCL28, TMEM267, AC114956.3, C5orf34, AC114956.1, NNT, ENSG00000248092, MRPS30, PARP8, PELO, ITGA1,
PELO-AS1, ITGA2-AS1, MOCS2, MOCS2-DT, ARL15, ENSG00000288957, CCNO, CCNO-DT, DHX29, SLC38A9, ANKRD55-AS1, SETD9, GPBP1, ENSG00000289152, LOC101928505, PDE4D, DEPDC1B, ENSG00000287434, SMIM15, ENSG00000251279, ZSWIM6, ENSG00000288936, KIF2A, ENSG00000288643, TRIM23,
TRAPPC13, SHLD3, ERBIN, MAST4, ENSG00000229666, PIK3R1, ENSG00000248884, AC093523.1, SLC30A5, MAP1B, ENSG00000285804, MRPS27, LOC340090, BTF3, ENSG00000272525, ARHGEF28, HEXB, NSA2, GFM2, CERT1, POLK, POC5, ENSG00000289924, AGGF1, ENSG00000285000,
WDR41, SCAMP1, SCAMP1-AS1, ARSB, JMY, HOMER1, LOC124901013, MTX3, SERINC5, ENSG00000288741, ZFYVE16, ENSG00000289317, FAM151B, FAM151B-DT, MSH3, DHFR, AC026726.1, XRCC4, TMEM167A, COX7C, RASA1, ENSG00000289462, TMEM161B, TMEM161B-DT, ADGRV1,
AC123595.1, AC123595.2, LUCAT1, ARRDC3-AS1, NR2F1, MIR2277, ENSG00000287180, ARB2A, ARB2A-DT, MCTP1, RFESD, RHOBTB3, AC008840.1, GGCTP1, ENSG00000249746, CAST, ERAP2, RGMB, RGMB-AS1, CHD1, LOC100289230, PAM, GIN1, PPIP5K2, ENSG00000271849,
SLC25A46, WDR36, AC008572.1, STARD4-AS1, ENSG00000224032, SNORA13, APC, DCP2, PGGT1B, AC008494.3, TMED7, TMED7-TICAM2, ATG12, AP3S1, COMMD10, ENSG00000271918, SEMA6A, DTWD2, RNU6-373P, SRFBP1, SNX24, PPIC, ENSG00000249996, CEP120, CSNK1G3,
ENSG00000288766, C5orf63, ENSG00000279446, LYRM7, RAPGEF6, CSF2, AC063976.1, IRF1, RAD50, GDF9, UQCRQ, LEAP2, ZCCHC10, ENSG00000287054, AC010307.3, CDKL3, AC005355.1, SEC24A, DDX46, PITX1, PITX1-AS1, MACROH2A1, AC026691.1, TGFBI, HNRNPA0,
FAM13B, ENSG00000246323, ETF1, ENSG00000289155, MATR3, STING1, ANKHD1, ANKHD1-DT, SRA1, APBB3, SLC35A4, MIR6831, CD14, TMCO6, IK, NDUFA2, MIR3655, WDR55, HARS2, HARS1, ZMAT2, VTRNA1-2, VTRNA1-3, PCDHA7, ENSG00000288892,
PCDHB2, PCDHB9, TAF7, ENSG00000288095, PCDHGB1, AC005618.3, PCDHGB2, DIAPH1, ENSG00000228737, FCHSD1, DELE1, RNF14, ARHGAP26, NR3C1, YIPF5, KCTD16, RBM27, RBM27-POU4F3, FBXO38, ENSG00000247199, ADRB2, GRPEL2, ENSG00000285736, MIR145, ARHGEF37,
PPARGC1B, SLC26A2, HMGXB3, TIGD6, TCOF1, CD74, RPS14, RBM22, TNIP1, ANXA6, AC008641.1, CCDC69, SLC36A1, G3BP1, LOC100652758, ATOX1, MFAP3, FAM114A2, GALNT10, SAP30L, SAP30L-AS1, LARP1, HAVCR1, HAVCR2, MED7,
SOX30, C5orf52, THG1L, LOC124900203, TTC1, CCNJL, SLU7, MIR3142HG, MAT2B, RARS1, PANK3, SPDL1, ENSG00000253348, ENSG00000288737, ATP6V0E1, STC2, ENSG00000253428, CPEB4, FAF2, RNF44, CDHR2, UIMC1, FGFR4, LMAN2, PRR7,
ENSG00000246334, DDX41, NHP2, ENSG00000289726, ZNF354A, CANX, MAML1, MGAT1, ENSG00000280161, ZFP62, LINC01962, ENSG00000250222, AC008443.9, TRIM41, RACK1, SNORD95, DUSP22, ENSG00000287265, EXOC2, ENSG00000271727, FOXF2, MIR6720, FOXC1, GMDS, GMDS-DT,
WRNIP1, SERPINB1, MIR4645, RIPK1, ENSG00000272277, PSMG4, FAM50B, PRP4K, AL138831.1, RPP40, LYRM4-AS1, AL031123.2, RREB1, SSR1, DSP, DSP-AS1, SNRNP48, TXNDC5, BLOC1S5, BLOC1S5-TXNDC5, EEF1E1, LOC105374910, ENSG00000265818, ENSG00000285216, SLC35B3,
ENSG00000285219, PAK1IP1, C6orf52, TMEM14C, TMEM14B, TMEM14B-DT, ENSG00000272162, MAK, HIVEP1, ENSG00000145979, ENSG00000289257, NOL7, ENSG00000261071, CD83, DTNBP1, FAM8A1, ENSG00000286885, NUP153, TPMT, KDM1B, DEK, RNF144B, LNC-LBCS, ENSG00000227803, MBOAT1,
E2F3, ENSG00000289981, CDKAL1, AL031767.1, SOX4, DCDC2, TDP2, ACOT13, C6orf62, LINC02828, ENSG00000288851, GMNN, TRIM38, H4C1, H3C2, H3C3, HFE, H4C3, H1-4, ENSG00000291338, BTN3A2, BTN3A3, BTN2A1, HMGN4, LOC105374988,
ABT1, ZNF322, LINC00240, ENSG00000287966, H2BC11, H2BC12, POM121L2, ZNF184, AL021918.5, LINC01012, H2BC13, H2AC13, ENSG00000217862, H4C11, H4C12, ZNF165, AL121944.1, ZSCAN16, AL358933.1, ZSCAN16-AS1, ENSG00000226314, ZSCAN9, ZSCAN31, ENSG00000289467, ENSG00000290051,
ZKSCAN3, ZSCAN12, ZSCAN23, ENSG00000286819, Z98745.2, BAK1, LEMD2, HMGA1, ILRUN, ILRUN-AS1, SNRPC, BLTP3A, TAF11, DEF6, PPARD, RPL10A, STK38, C6orf89, ZFAND3, ZFAND3-DT, BTBD9, OARD1, TFEB, TOMM6, CCND3,
MRPS10, TRERF1, UBR2, TBCC, RPL7L1, CNPY3, ENSG00000287825, GNMT, PEX6, CUL7, PTK7, CUL9, ZNF318, ENSG00000287055, ABCC10, YIPF3, POLR1C, XPO5, POLH, MAD2L1BP, MRPS18A, LINC03040, ENSG00000231881, CDC5L, SUPT3H,
RUNX2, ENSG00000271857, CD2AP, ENSG00000270761, CENPQ, MMUT, MCM3, EFHC1, LOC730101, CILK1, FBXO9, LOC128031835, GCLC, LINC01564, TINAG, DST, BAG2, ENSG00000226803, PRIM2, PTP4A1, PHF3, SCAT8, MTO1, EEF1A1, ENSG00000229862,
CD109, CD109-AS1, COX7A2, SH3BGRL2, TTK, LINC02542, TPBG, ENSG00000286875, DOP1A, PGM3, RWDD2A, CYB5R4, SNX14, SLC35A1, AKIRIN2, RNGTT, ENSG00000280277, ENSG00000289931, MAP3K7, GPR63, FAXC, PNISR, ENSG00000228506, TSTD3P, ATG5,
SNX3, ENSG00000286562, AFG1L, FOXO3, SMPD2, PPIL6, FIG4, AK9, ENSG00000286691, WASF1, CDC40, DDO, CDK19, GTF3C6, RPF2, SLC60A2, SLC60A2-DT, TRAF3IP2, TUBE1, FAM229B, LINC02518, ENSG00000289925, MROCKI, FRK, DSE,
RSPH4A, ZUP1, LOC107986524, HSF2, SERINC1, PKIB, ENSG00000279114, HDDC2, NCOA7, TRMT11, RNF146, ECHDC1, LAMA2, ARHGAP18, ENPP3, LINC01013, VNN3P, VNN2, SLC18B1, TBPL1, LOC128092253, SGK1, AL355881.1, PDE7B-AS1, MTFR2,
MAP3K5, ARFGEF3, HEBP2, CCDC28A, CCDC28A-AS1, REPS1, ABRACL, CITED2, ENSG00000234147, VTA1, NMBR, ENSG00000229017, PEX3, ADAT2, RNA5SP221, FUCA2, SF3B5, STX11, GRM1, AL138916.2, STXBP5-AS1, UST, ZC3H12D, PPIL4, LATS1,
LOC645967, NUP43, LRP11-AS1, RAET1E, ENSG00000285991, RAET1G, ULBP1, PLEKHG1, MTHFD1L, DCPH1, RMND1, SYNE1-AS1, MTRF1L, SCAF8, TFB1M, ENSG00000220347, SNX9, SRP72P2, EZR, AL627422.2, RSPH3, TAGAP-AS1, WTAP, TCP1, MRPL18

Transcription factor: ELF3 (E74 like ETS transcription factor 3)
